Organism: Homo sapiens
Source: Rat Genome Database disease ontology annotations
Evidence codes: IAGP association of genotype and phenotype

Genes annotated directly (1):
- TTC5 (tetratricopeptide repeat domain 5): IAGP from ClinVar; IAGP from OMIM; IAGP from ClinVar PMID:25741868

Disease: NEURODEVELOPMENTAL DISORDER WITH CEREBRAL ATROPHY AND VARIABLE FACIAL DYSMORPHISM
This disease is an autosomal recessive disorder characterized by global developmental delay apparent from birth. Affected individuals have hypotonia with inability to walk and severely impaired intellectual development with absent language. Brain imaging shows cerebral atrophy, corpus callosum hypoplasia, and a simplified gyral pattern.
Identifier: DOID:9001167
Synonyms: NEDCAFD
Parent terms: is a Neurodevelopmental Disorders; is a Atrophy; is a Craniofacial Abnormalities
